Set: paraoxonase
Organism: Homo sapiens
Source: Harmonizome dataset GeneRIF Biological Term Annotations
Set type: biological term
Association: gene-biological term associations from literature-supported statements describing functions of genes
Measurement: association by literature curation

Genes (21):
- ACHE (acetylcholinesterase (Yt blood group))
- ACE (angiotensin I converting enzyme)
- PON1 (paraoxonase 1)
- CCL11 (C-C motif chemokine ligand 11)
- BAX (BCL2 associated X, apoptosis regulator)
- PON3 (paraoxonase 3)
- BCHE (butyrylcholinesterase)
- APOH (apolipoprotein H)
- XDH (xanthine dehydrogenase)
- PON2 (paraoxonase 2)
- ALB (albumin)
- APOE (apolipoprotein E)
- CYP2C19 (cytochrome P450 family 2 subfamily C member 19)
- PLAU (plasminogen activator, urokinase)
- CES1 (carboxylesterase 1)
- GLO1 (glyoxalase I)
- ADA (adenosine deaminase)
- SREBF2 (sterol regulatory element binding transcription factor 2)
- COQ10A (coenzyme Q10A)
- GSTP1 (glutathione S-transferase pi 1)
- GHRL (ghrelin and obestatin prepropeptide)
